DNA polymerase alpha catalytic p180 (POLA1)
Therapeutic Target Database, discontinued target

Gene: POLA1
Synonyms: POLA; DNA polymerase alpha catalytic subunit p180; DNA polymerase alpha catalytic subunit
Class: Kinase
EC number: EC 2.7.7.7
Function: During the S phase of the cell cycle, the DNA polymerase alpha complex (composed of a catalytic subunit POLA1/p180, a regulatory subunit POLA2/p70 and two primase subunits PRIM1/p49 and PRIM2/p58) is recruited to DNA at the replicative forks via direct interactions with MCM10 and WDHD1. The primase subunit of the polymerase alpha complex initiates DNA synthesis by oligomerising short RNA primers on both leading and lagging strands. These primers are initially extended by the polymerase alpha catalytic subunit and subsequently transferred to polymerase delta and polymerase epsilon for processive synthesis on the lagging and leading strand, respectively. The reason this transfer occurs is because the polymerase alpha has limited processivity and lacks intrinsic 3' exonuclease activity for proofreading error, and therefore is not well suited for replicating long complexes. In the cytosol, responsible for a substantial proportion of the physiological concentration of cytosolic RNA:DNA hybrids, which are necessary to prevent spontaneous activation of type I interferon responses. Plays an essential role in the initiation of DNA replication.

Drugs by highest clinical status
Discontinued in Phase 1: HO-221 (modulator)
